Gene list: GP6
Species: Homo sapiens
Database: Harmonizome dataset Pathway Commons Protein-Protein Interactions
Description: glycoprotein VI (platelet). This gene encodes a platelet membrane glycoprotein of the immunoglobulin superfamily. The encoded protein is a receptor for collagen and plays a critical role in collagen-induced platelet aggregation and thrombus formation. The encoded protein forms a complex with the Fc receptor gamma-chain that initiates the platelet activation signaling cascade upon collagen binding. Mutations in this gene are a cause of platelet-type bleeding disorder-11 (BDPLT11). Alternatively spliced transcript variants encoding multiple isoforms have been observed for this gene. [provided by RefSeq, Dec 2011] (NCBI Entrez Gene Database, 51206)
Link: http://www.ncbi.nlm.nih.gov/gene/51206
Set type: interacting protein
Association: protein-protein associations from low-throughput or high-throughput protein-protein interaction data
Measurement: association by data aggregation

Genes (17):
- BTK (Bruton tyrosine kinase)
- CALM1 (calmodulin 1)
- CRKL (CRK like proto-oncogene, adaptor protein)
- CRP (C-reactive protein)
- FCER1G (Fc epsilon receptor Ig)
- FCGR2A (Fc gamma receptor IIa)
- FCGR3A (Fc gamma receptor IIIa)
- FYN (FYN proto-oncogene, Src family tyrosine kinase)
- HCK (HCK proto-oncogene, Src family tyrosine kinase)
- ITSN1 (intersectin 1)
- LYN (LYN proto-oncogene, Src family tyrosine kinase)
- NCF1 (neutrophil cytosolic factor 1)
- PTK2B (protein tyrosine kinase 2 beta)
- SYK (spleen associated tyrosine kinase)
- TGFB1I1 (transforming growth factor beta 1 induced transcript 1)
- TRAF4 (TNF receptor associated factor 4)
- YES1 (YES proto-oncogene 1, Src family tyrosine kinase)
